# neuroblast fate determination (GO:0007400)

Organism: Drosophila melanogaster
Source: FlyEnrichr library GO Biological Process 2018
Set type: genes annotated to a Gene Ontology biological process

Genes (26):
hb, kuz, insc, sc, CycE, pros, mira, N, pins, ac, hkb, Dr, vnd, stau, spen, l(1)sc, run, ase, en, Kr, abd-A, da, numb, ind, inv,
brat
